Gene set: MP_INCREASED_BASOPHIL_CELL_NUMBER
Species: Mus musculus
Database: MSigDB 2026.2.Mm, Mammalian Phenotype Ontology
Description: higher than average number of basophils as measured by the percent of the total number of leukocytes
Exact source: MP:0002606

Members (111):
Cxcl13, Lsm14a, Clcnkb, Fancl, Gcsh, Zfp398, Fbxo9, Acan, Ahcy, Cib2, Fbxo28, Cdc42ep5, Lpin3, Itgb2, Hectd1, Eps8l2, Popdc1, Nos3, Fbxw8, Ash1l, Pfkfb2, Ntrk1, Cilk1, Hnrnpd, Ace,
Alg1, Herc4, Art1, Abcb4, Stra6l, Col17a1, Ifi44, Ldb3, Kcnk13, Alox15, Enpp3, Abhd10, Parp12, Ramp1, Slc7a5, Fbxw2, Fbxl19, Hirip3, Itch, Brix1, Aars2, Fam229b, Nexmif, Tnip1, Bcar3,
Hook3, Bloc1s5, Zswim1, Mki67, Rft1, Sirt1, Speg, Acsm1, Opn3, Bod1, Arln, Gprc5c, Otud6a, Fkbp5, Clstn1, Cd1d1, Phldb2, Nsg1, Lyn, Has1, Cldn9, Tor1b, Ppp2r1b, Tra2a, Dusp12,
Apof, Epg5, Bok, Chrna5, Ube2u, Mmgt2, Ctu2, Cimip2b, Ikzf1, Gp9, Eddm3b, Zfp503, Ric8b, Kdm1a, Spink2, Hddc2, Fbxl18, Tmem8b, Otud6b, Klk4, Herc6, Tnfrsf1a, Limd1, Fbxo36, Boc,
Smoc1, Btg1, Agtrap, Kras, Nherf1, Cimap1d, Emc4, Lama4, Stat1, Usp16, Kcnj9
